Organism: Canis lupus familiaris
Source: Gene Ontology annotations
Aspect: biological process
Evidence codes: IEA electronic annotation

Genes annotated directly (3):
- SLC25A17 (solute carrier family 25 member 17): involved in, IEA
- SLC25A47 (solute carrier family 25 member 47): involved in, IEA
- SLC25A53 (solute carrier family 25 member 53): involved in, IEA

Further genes annotated to more specific terms (1):
- SLC25A51 (solute carrier family 25 member 51)

GO term: NAD transmembrane transport
The process in which a nicotinamide adenine dinucleotide is transported across a membrane; transport may be of either the oxidized form, NAD, or the reduced form, NADH.
Identifier: GO:0035352
Synonyms: NAD membrane transport
Parent terms: is a NAD transport; is a purine-containing compound transmembrane transport; is a nucleotide transmembrane transport
Child terms with annotated genes: mitochondrial NAD transmembrane transport (1)
